Organism: Homo sapiens
Source: Harmonizome dataset PFOCR Pathway Figure Associations 2024
Set type: pathway
Association: protein-pathway associations extracted from figures in published literature
Measurement: association by literature curation

Genes (13):
CD4 TLR7 USP7 CXCL11 IRF3 IRF7 IL10 IRF5 IRF4 FAS IRF9 FADD CASP3

Set: PMC3063194__F2
Evasion of immune responses by individual EBV products (Pathway Figure Optical Character Recognition, )
Study: PMC3063194
Link: https://pfocr.wikipathways.org/figures/PMC3063194__F2.html
